embryo development (GO:0009790)
Homo sapiens, miEAA, GO Annotations indirect mature

microRNAs (96):
- hsa-miR-6823-3p
- hsa-miR-551b-5p
- hsa-miR-5693
- hsa-miR-296-5p
- hsa-miR-4779
- hsa-miR-4510
- hsa-miR-2114-3p
- hsa-miR-106a-5p
- hsa-miR-6873-5p
- hsa-miR-98-3p
- hsa-miR-1305
- hsa-miR-1976
- hsa-miR-6758-5p
- hsa-miR-526b-5p
- hsa-let-7f-1-3p
- hsa-miR-6781-5p
- hsa-miR-6845-3p
- hsa-miR-423-5p
- hsa-miR-1185-2-3p
- hsa-miR-4789-5p
- hsa-miR-185-5p
- hsa-miR-194-3p
- hsa-miR-4766-5p
- hsa-miR-4428
- hsa-miR-6822-5p
- hsa-miR-6129
- hsa-miR-3928-5p
- hsa-miR-181c-5p
- hsa-miR-4707-5p
- hsa-miR-4452
- hsa-miR-181a-5p
- hsa-miR-424-5p
- hsa-miR-4307
- hsa-miR-381-3p
- hsa-miR-769-3p
- hsa-miR-3123
- hsa-miR-5094
- hsa-miR-8085
- hsa-miR-4282
- hsa-miR-181b-5p
- hsa-miR-92a-3p
- hsa-miR-6731-5p
- hsa-miR-335-3p
- hsa-miR-6877-3p
- hsa-miR-148b-3p
- hsa-let-7f-2-3p
- hsa-miR-4666a-3p
- hsa-miR-9-5p
- hsa-miR-6819-3p
- hsa-miR-451a
- hsa-miR-4635
- hsa-miR-183-3p
- hsa-let-7a-3p
- hsa-miR-6856-5p
- hsa-miR-6130
- hsa-miR-95-5p
- hsa-miR-21-5p
- hsa-miR-4306
- hsa-miR-200a-3p
- hsa-miR-6727-3p
- hsa-miR-331-3p
- hsa-miR-496
- hsa-miR-6806-3p
- hsa-miR-1249-5p
- hsa-miR-93-5p
- hsa-miR-484
- hsa-miR-1185-1-3p
- hsa-miR-6747-3p
- hsa-miR-141-3p
- hsa-miR-335-5p
- hsa-miR-6133
- hsa-miR-7106-5p
- hsa-miR-6797-5p
- hsa-let-7b-3p
- hsa-miR-320b
- hsa-miR-127-5p
- hsa-miR-6778-3p
- hsa-miR-300
- hsa-miR-10b-5p
- hsa-miR-33a-3p
- hsa-miR-4722-3p
- hsa-let-7c-5p
- hsa-miR-6800-3p
- hsa-miR-193b-3p
- hsa-miR-203a-3p
- hsa-miR-1296-5p
- hsa-miR-5739
- hsa-miR-4644
- hsa-miR-6760-5p
- hsa-miR-6127
- hsa-miR-324-3p
- hsa-miR-204-5p
- hsa-miR-7843-3p
- hsa-miR-6750-5p
- hsa-miR-765
- hsa-miR-200c-3p
